L-asparagine catabolic process
Saccharomyces cerevisiae S288C, Gene Ontology annotations

The chemical reactions and pathways resulting in the breakdown of L-asparagine.

Identifier: GO:0006530
Synonyms: asparagine breakdown; asparagine catabolism; asparagine degradation
Parent terms: is a amino acid catabolic process; is a proteinogenic amino acid catabolic process
Aspect: biological process
Evidence codes: IBA biological aspect of ancestor; IDA direct assay; IEA electronic annotation; IMP mutant phenotype; RCA reviewed computational analysis

Genes annotated directly (7):
- AAT1 (aspartate transaminase AAT1): involved in, RCA
- AAT2 (aspartate transaminase AAT2): involved in, RCA
- ASP1 (asparaginase ASP1): involved in, IMP PMID:323221; IBA; IEA; RCA
- ASP3-1 (asparaginase ASP3-1): involved in, IDA PMID:3042786; IBA; IEA; RCA
- ASP3-2 (asparaginase ASP3-2): involved in, IDA PMID:3042786; IBA; IEA; RCA
- ASP3-3 (asparaginase ASP3-3): involved in, IDA PMID:3042786; IBA; IEA; RCA
- ASP3-4 (asparaginase ASP3-4): involved in, IDA PMID:3042786; IBA; IEA; RCA
